8-oxo-7,8-dihydrodeoxyguanosine triphosphate pyrophosphatase activity
Sus scrofa, Gene Ontology annotations

Catalysis of the reaction: 8-oxo-7,8-dihydrodeoxyguanosine-triphosphate (8-oxo-dGTP) + H2O = 8-oxo-7,8-dihydrodeoxyguanosine phosphate (8-oxo-dGMP) + diphosphate. 8-oxo-dGTP is the oxidised form of the free guanine nucleotide and can act as a potent mutagenic substrate for DNA synthesis causing transversion mutations. 8-oxo-dGTPase hydrolyses 8-oxo-dGTP to its monophosphate form to prevent the misincorporation of 8-oxo-dGTP into cellular DNA.

Identifier: GO:0035539
Synonyms: 8-oxo-7,8-dihydro-2'-deoxyguanosine 5'-triphosphate pyrophosphohydrolase activity; 8-oxo-7,8-dihydro-deoxyguanosine triphosphate pyrophosphatase activity; 8-oxo-7,8-dihydrodeoxyguanosine triphosphatase activity; 8-oxo-dGTP pyrophosphohydrolase activity; 8-oxo-dGTPase activity
Parent terms: is a nucleoside triphosphate diphosphatase activity
Aspect: molecular function
Evidence codes: IBA biological aspect of ancestor; IEA electronic annotation

Genes annotated directly (1):
- NUDT15 (nudix hydrolase 15): enables, IBA; IEA
